# phosphocreatine biosynthetic process

Organism: Homo sapiens
Source: Gene Ontology annotations
Aspect: biological process
Evidence codes: IBA biological aspect of ancestor; IDA direct assay; IEA electronic annotation

The chemical reactions and pathways resulting in the formation of phosphocreatine, a phosphagen of creatine which is synthesized and broken down by creatine phosphokinase.

Genes annotated directly (4):
- CKM (creatine kinase, M-type): involved in, IEA; IBA
- CKMT2 (creatine kinase, mitochondrial 2): involved in, IEA; IBA
- CKB (creatine kinase B): involved in, IDA PMID:8186255; IEA; IBA
- CKMT1A (creatine kinase, mitochondrial 1A): involved in, IEA; IBA

Identifier: GO:0046314
Synonyms: phosphocreatine anabolism; phosphocreatine biosynthesis; phosphocreatine formation; phosphocreatine synthesis
Parent terms: is a phosphocreatine metabolic process; is a phosphagen biosynthetic process
